# protein K27-linked ubiquitination

Organism: Bos taurus
Source: Gene Ontology annotations
Aspect: biological process
Evidence codes: IEA electronic annotation; ISS sequence or structural similarity

A protein ubiquitination process in which a polymer of ubiquitin, formed by linkages between lysine residues at position 27 of the ubiquitin monomers, is added to a protein.

Genes annotated directly (4):
- RNF126 (ring finger protein 126): involved in, ISS
- TRIM10 (tripartite motif containing 10): involved in, IEA; ISS
- UBE2S (ubiquitin conjugating enzyme E2 S): involved in, ISS
- UBE2T (ubiquitin conjugating enzyme E2 T): involved in, ISS

Genes annotated directly: involved in, IEA (7):
WSB1, TRIM62, UBE2D4, RNF6, UBR4, MARCHF5, AMFR

Identifier: GO:0044314
Synonyms: protein K27-linked polyubiquitination
Parent terms: is a protein polyubiquitination
